5-aza-2'-deoxycytidine (5-Aza-CdR)
Homo sapiens, miEAA, SM2miR mature

microRNAs (47):
hsa-miR-424-5p, hsa-miR-29b-3p, hsa-miR-193a-3p, hsa-miR-302c-3p, hsa-miR-155-5p, hsa-miR-130a-3p, hsa-miR-210-3p, hsa-miR-16-5p, hsa-miR-30b-5p, hsa-miR-107, hsa-miR-494-3p, hsa-miR-181a-5p, hsa-miR-106b-5p, hsa-miR-191-5p, hsa-miR-27a-3p, hsa-let-7f-5p, hsa-miR-20b-5p, hsa-let-7g-5p, hsa-miR-25-3p, hsa-miR-125a-3p, hsa-let-7i-5p, hsa-miR-638, hsa-miR-29a-3p, hsa-miR-320a-3p, hsa-miR-125b-5p,
hsa-miR-19a-3p, hsa-miR-28-5p, hsa-miR-31-5p, hsa-miR-20a-5p, hsa-miR-21-5p, hsa-miR-17-5p, hsa-miR-34a-5p, hsa-miR-22-3p, hsa-miR-181d-5p, hsa-miR-23b-3p, hsa-miR-93-5p, hsa-miR-214-3p, hsa-miR-24-3p, hsa-miR-378a-3p, hsa-miR-145-5p, hsa-miR-182-5p, hsa-miR-15a-5p, hsa-miR-651-5p, hsa-miR-193b-3p, hsa-miR-103a-3p, hsa-miR-126-3p, hsa-miR-27b-3p
